Organism: Rattus norvegicus
Source: Rat Genome Database disease ontology annotations
Evidence codes: ISO sequence orthology

Genes annotated directly (1):
- Cyp21a1 (cytochrome P450, family 21, subfamily a, polypeptide 1): ISO from ClinVar

Disease: Hyperandrogenism, Nonclassic Type, due to 21-Hydroxylase Deficiency
Identifier: DOID:9009048
Parent terms: is a hyperandrogenism
